Phenotype: absent Leydig cells
Species: Mus musculus
Database: Mouse Genome Informatics, Mammalian Phenotype annotations of single-gene genotypes
Description: lack of the interstitial cells of the seminiferous tubules that secrete testosterone
Identifier: MP:0002785
Synonyms: absence of Leydig cells
Parent terms: is a decreased Leydig cell number

Genes whose perturbation gives this phenotype (4):
- Bcl2l2 (BCL2-like 2): Bcl2l2<Gt(ROSA)41Sor>/Bcl2l2<Gt(ROSA)41Sor> PMID:11420255
- Cdk4 (cyclin dependent kinase 4): Cdk4<tm1Kiyo>/Cdk4<tm1Kiyo> PMID:16730350
- Gnrh1 (gonadotropin releasing hormone 1): Gnrh1<hpg>/Gnrh1<hpg> PMID:19574395
- Lhcgr (luteinizing hormone/choriogonadotropin receptor): Lhcgr<tm1Hht>/Lhcgr<tm1Hht> PMID:11145748
